NR2F6
Mus musculus, Enrichr library JASPAR PWM Mouse 2025

Set type: genes with a predicted binding motif of a transcription factor near the promoter
Resource: https://jaspar.elixir.no/

Genes (2499):
Aadacl3, Aadacl4, Aamp, Aanat, Aard, Aars1, Aars2, Aasdhppt, Abca4, Abcg4, Abhd10, Abhd17a, Abhd2, Abracl, Abtb1, Acaa1a, Acad10, Acadl, Acads, Ace, Acer2, Ache, Ackr1, Ackr2, Ackr4,
Acmsd, Acot1, Acot13, Acot6, Acot7, Acot9, Acox1, Acoxl, Acp4, Acrv1, Acsl4, Acsl5, Acsm1, Actbl2, Actc1, Actl6b, Actmap, Actr5, Ada, Adad1, Adam11, Adam8, Adamts20, Adarb1, Adat3,
Adcy1, Adcy8, Add2, Adgrf3, Adgrf5, Adgrg3, ADH6, Adh7, Adm, Adprh, Adprm, Adra2c, Aen, Afg1l, Agap2, Agbl4, Agpat3, Agpat5, Agxt, Ahcy, Ahcyl2, Ahdc1, Ahi1, Ahnak, Aifm2,
Aipl1, Ajuba, Ak1, Akap7, Akap9, Akr1b10, Akt1s1, Aldh1a1, Aldh6a1, Alg11, Alg12, Alkbh5, Alkbh6, Alkbh7, Alkbh8, Alx3, Alyref, Amn, Amotl1, Amz2, Anapc7, Ang, Angel1, Angptl7, Ank1,
Ankhd1, Ankk1, Ankrd13a, Ankrd13d, Ankrd2, Ankrd37, Ankrd9, Ano1, Antxrl, Aoc1, Ap1g1, Ap5s1, Ap5z1, Apba2, Apln, Apoa1, Apoa5, Apobr, Apoc1, Apoc3, Apof, Apol6, Apol7a, Aqp11, AQP12B,
Aqp2, Aqp5, Aqp6, Aqp7, Aqp8, Areg, Arfgap3, Arhgap18, Arhgap19, Arhgap4, Arhgap45, Arhgef10l, Arhgef11, Arhgef5, Arhgef6, Arhgef7, Arl13a, Arl3, Arl8a, Armc3, Armh1, Arnt2, ARPC4-TTLL3, Artn, Arx,
Asb14, Asb15, Ascl4, Asgr2, Asic3, Aspdh, Asphd2, Aspm, Aspn, Aspscr1, Asz1, Atat1, Atg10, Atp13a3, Atp1a3, Atp1a4, Atp2c2, Atp5f1c, Atp5f1e, Atp5mc3, ATP5MGL, Atp5mj, Atp5pd, Atp6v1a, Atp6v1b1,
Atp7a, Atraid, Rad54l, Atxn2, Aurkaip1, Avil, Awat1, Azin2, B3glct, B3gnt9, Bag3, Baiap3, Bard1, Bbof1, Bbs4, Bcap29, Bckdha, Bckdk, Bcl11b, Bcl2a1a, Bcl2l2, Bcl7b, Bclaf1, Bcr, Bdkrb2,
Becn2, Bex2, Bex4, Bglap, Bhmt, Bik, Birc7, Blnk, Bloc1s5, Blvra, Bmf, Bmp15, Bmpr1b, Bmx, Bola1, BOLA2B, Bpi, Bpifa1, Bpifb1, Bpifc, Braf, Brca2, Brd10, Brd3, Brdt,
Bsdc1, Btbd16, Btbd19, Btbd2, Btbd3, Btn1a1, Btnl9, Bub1b, BUB1B-PAK6, Bud13, C1d, C1galt1, C1qtnf1, C1qtnf5, C1qtnf6, C1ra, C1rl, C1s1, C2cd4c, C4a, C5ar1, C5ar2, C8a, Ca5a, Caap1,
Cabp2, Cacna2d3, Cacna2d4, Calcb, Calcoco2, CALML5, Calu, Camk2n1, Cand1, Cant1, Capn13, Capn3, Capn5, Capn8, Caprin1, Capsl, Capza1, Card14, Card6, Carmil2, Carns1, Cars2, Catsper2, Cbfa2t2, Cbln4,
Cbr1, Cbx7, Ccdc117, Ccdc120, Ccdc136, Ccdc146, Ccdc148, Ccdc178, Ccdc188, Ccdc191, Ccdc200, Ccdc201, Ccdc22, Ccdc30, Ccdc42, Ccdc62, Ccdc70, Ccdc71, Ccdc82, Ccdc93, Ccdc9b, Ccl19, CCL21, CCL23, Ccl27a,
Ccl8, Ccm2, Ccm2l, Ccn2, Ccnb1, Ccnb2, Ccndbp1, Ccni, Ccr1, Ccr8, Cct4, Cd163, Cd177, Cd1d1, Cd200r1, Cd209a, Cd209b, Cd244a, Cd28, Cd2ap, Cd300lf, Cd4, Cd48, Cd8a, Cd99l2,
Cdadc1, Cdc34, Cdc37, Cdc5l, Cdh17, Cdh19, Cdh24, Cdhr5, Cdip1, Cdk2ap1, Cdk4, Cdkl5, Cdkn1c, Cds2, Cdx1, CDY2A, Ceacam18, CEACAM21, Cebpe, Cela3a, Cemip2, Cend1, Cenpp, Cep120, Cep135,
Cep20, Cep57l1, Cep72, Cers1, Cers4, Cers6, Ces1g, CES2, Cetn1, Cfap141, Cfap144, Cfap161, Cfap210, Cfap36, Cfap45, Cfap46, Cfap99, Cfb, Cfhr1, Cfi, Chadl, Chchd2, Chchd2l2, Chchd6, Chdh,
Chek2, Chgb, Chia1, Chka, Chmp7, Chordc1, Chpf, Chrm5, Chst1, Chst4, Cib1, Cib2, Cideb, Cimap1a, Cimip1, Cimip7, Cirbp, Cirop, Cited4, Ciz1, Ckap2l, Clca2, CLCA4, Clcn2, Cldn1,
Cldn18, Cldn25, CLDN34, Cldn4, Cldn5, Cldn7, Clec10a, Clec11a, Clec2d, Clec3a, CLEC4C, Clec4f, Clk3, Clns1a, Clps, Clspn, Cmc4, Cmpk1, CMTM2, Cnga2, Cnga4, Cngb3, Cnot10, Cnot9, Cntd1,
Cntrob, Coa5, Coil, Col14a1, Col2a1, Colq, Comtd1, Coprs, Cops2, Coq10a, Coq3, Coq4, Coq8b, Corin, CORO7-PAM16, Cox20, Cox6a2, Cox7a2, Cpa6, Cpne1, Cpne4, Cpne9, Cpsf3, Cpsf6, Cpt1a,
Cptp, Cpxcr1, Cradd, Crat, Crb2, Crb3, Creb1, CRIPTO3, Crisp2, Crnn, Crocc2, Crtam, Cryga, Crygn, Cs, Cst3, Cst8, Csta1, Cstb, CTAG1B, Ctdspl2, Ctla4, Ctsc, Ctsd, Ctsg,
Cttnbp2nl, Ctxn2, Cul1, Cul2, Cul4b, Cwc22, Cwc27, Cxcl3, Cxcr2, Cxxc1, Cxxc5, Cyb5d2, Cybrd1, Cyfip2, Cylc2, Cyp17a1, Cyp19a1, Ahrr, Cyp1a2, Cyp24a1, CYP2A7, Cyp2e1, CYP2J2, CYP3A5, CYP4F12,
CYP4F2, CYP4F8, Cyp4v3, Cyp8b1, Cyyr1, Daam1, Dapk3, Dcaf12l2, Dcst1, Dcst2, Dcun1d1, Ddah2, Ddc, Ddi2, Ddo, DDTL, Ddx11, Ddx18, Ddx19a, Ddx27, Ddx39b, Ddx56, Ddx6, Ddx60, Decr1,
Dedd, Def8, Defa6, DEFB105B, DEFB118, DEFB119, DEFB121, DEFB124, DEFB125, DEFB130B, DEFB132, DEFB4B, Degs1, Dennd2d, Dennd5b, Dennd6b, Dffa, Dgkk, Dhdds, Dhps, Dhrs2, Dhrs7, Dhtkd1, Dhx40, Diaph1,
Dicer1, Dido1, Dipk1c, Dipk2b, Dkk4, Dlst, Dmac1, Dmbt1, Dmrt3, Dmtf1, Dmwd, Dnah12, Dnah2, DNAH7, Dnaja4, Dnajc22, Dnajc8, Dnase1, Dnase2a, Dnlz, Dnmt3a, Dnmt3b, Dntt, Doc2a, Dock8,
Dohh, Dok7, Gpt, Dpagt1, Dpep2, Dpep3, Dpf2, Dpf3, Dph1, Dph3, Dph7, Dpp3, Dpp7, Dppa2, Dpys, Dqx1, Drap1, Drc1, Drc10, Dsc3, Dsel, Dtnbp1, Dtx1, Duox2, Duoxa2, Dusp11,
Dusp12, Dusp28, Dusp8, Dynlrb1, DYNLT2, Dynlt4, Dysf, Dytn, E2f2, E2f5, E4f1, Eaf1, Ear3, Ebag9, Ebf4, Ebpl, Eci2, Ecm1, Edem3, Edn2, Eea1, Eef1a2, Efcab3, Efcab8, Efcc1,
Efl1, Efna4, Efs, Egr4, Lbp, Ehmt1, Ehmt2, Eid2, Eif1ax, Eif2b4, Eif3d, Eif4e1b, Eif4g3, Eif5a2, Eipr1, Elof1, Elovl3, Elp4, Emb, Emc3, Eml4, Emp1, Emx1, Enkd1, Eno1,
Eno3, Enthd1, Entpd3, Entpd5, Entpd8, Epb41l4a, Epcam, Epg5, Epha10, Epha2, Ephx1, Ephx4, Eps8l3, Eqtn, Eras, Erc2, Ercc5, Ergic1, Erh, Erlin2, Ermard, Errfi1, ERVFRD-1, Esrp2, Esyt3,
Ets2, Eva1a, Eva1c, Evi5l, Exoc2, Ext2, Extl1, Eya4, F12, F7, Fabp1, Fabp3, Fahd2a, Faim, Fam107a, Fam110a, Fam110c, Fam111a, Fam114a1, Fam135a, Fam13c, Fam151b, Fam167a, Fam170b, Fam174c,
Fam177a, Fam178b, Fam184b, Fam193a, FAM209B, Fam222b, Fam228a, FAM236B, Fam3b, Fam43b, Fam76a, Fam81b, Fam98a, FAM9B, Fanca, Fancd2, Fbf1, Fbxl18, Fbxo21, Fbxo39, Fbxw20, Fbxw5, Fcamr, FCGR2C, Fchsd1,
Fcrla, Fdx1, Fdxacb1, Fer1l5, Ffar1, Ffar4, Fgd1, Fgd2, Fgd6, Fgf1, Fgf16, Fgf7, Fibp, Ficd, Fignl2, Fitm2, Fkbp6, Flii, Flywch2, FMC1-LUC7L2, Fmn1, Fmo4, Fmod, Fmr1, Fmr1nb,
Fndc4, Fndc9, Fosl1, Foxd1, Foxn4, Foxo4, Foxq1, Foxr1, Fpr2, FRG2C, Frmd7, Frrs1, Fscn2, Fsd1, Fstl1, FTL, Fuca1, Fus, Fxyd1, Fzd4, Fzr1, G6pc1, Gabarapl1, Gabrq, Gabrr2,
Gad1, Gadd45gip1, Gadl1, Gal3st3, Galnt10, Galnt11, Galnt2, Galnt5, Galp, Ganc, Gapdh, Gapdhs, Garin1b, Gatb, Gbgt1, Gbp2, Gbp4, Gbp5, Gbp6, Gcgr, Gchfr, Gcnt3, Gcsh, Gdf3, Gdnf,
Gdpgp1, Get4, Gfra4, Gfy, Gga2, Ggt5, Gimap5, Gimap8, Gipr, Gja5, Gjd4, Gk2, Gkn1, Glb1l3, Gli1, Glipr1l2, Glrx, Glrx3, Gls2, Glt6d1, Glyat, Gmfb, Gml, Gmnn, Gmppa,
Gnat3, Gnb1, Gnb3, Gnrh1, Gnrhr, Gns, Golga7, Golph3, Golt1a, Gp9, Gpatch1, Gpatch3, Gpatch4, Gpc1, Gpcpd1, Gpnmb, Gpr141, Gpr142, Gpr143, Gpr149, Gpr153, Gpr155, Gpr157, Gpr161, Gpr162,
Gpr179, Gpr180, Gpr26, Gpr31, Gpr34, Gpr35, Gpr50, Gpr55, Gpr68, Gpr83, Gpr88, Gprc6a, Gprin1, Gprin2, Gpt2, Gpx2, Gramd4, Greb1l, Grep1, Gria1, Grik5, Grk1, Grk2, Grk3, Gsdma,
Gsdmc, Gstm1, Gsto2, Gstp1, Gtpbp4, Gtpbp6, Gtsf1l, Guca1b, Gucy1a2, Gucy2d, Gzmb, H1f8, H2ab2, H2ac21, H2ac4, H2al3, H2ap, H2bc13, H4C15, Hacd3, Hacd4, Hadh, Hal, Has3, Havcr1,
Havcr2, Hcar1, Hcfc1r1, Hdac3, Heatr6, Heatr9, Heca, Hectd2, Helb, Helz2, Hepacam2, Herc4, Hesx1, Heyl, Hfe, Hipk4, HLA-DMB, Hmg20b, Hmmr, Hnrnpc, Hoxa2, Hoxb3, Hoxb5, Hoxb8, Hoxc10,
Hpdl, Hpgds, Hpx, Hrc, Hrnr, Hs3st3a1, Hsd17b1, Hsd17b11, Hsd17b7, Hsd17b8, Hsd3b1, Hsp90b1, Hspa5, Hspa8, Hspb2, Hspd1, Hspe1, Htatsf1, Htr1a, Htra2, Hus1, Hyou1, Iars1, Iba57, Icam2,
Idh3b, Idi2, Idua, Ier2, Ifi211, Ifit1bl2, Ifna7, Ifnl2, Ift54, Ift70b, Ift80, Igfbp5, Igsf23, Ikzf4, Il10, Il11ra1, Il15ra, Il17rb, Il17re, Il1r2, Il1rn, Il20, Il22, Il22ra2, Il24,
Il2ra, Il36b, Il36g, Il7r, Ildr1, Ilkap, Inf2, Ing3, Inha, Inpp4a, Inpp5b, Inpp5f, INS, Ints11, Ipcef1, Ipo13, Iqcf3, Iqcg, Iqcn, Irag1, Irgm1, Irx4, Isca2, ISOC2, Itch,
Itga6, Itgal, Itgax, Itgb6, Itih1, Itih3, Itih5, Itpr1, Iws1, Izumo2, Jag1, Jagn1, Jarid2, Jpt2, Kansl3, Kantr, Kat2b, Kazald1, Kcna4, Kcnab1, Kcnd1, Kcne2, Kcne3, Kcnh8, Kcnj1,
Kcnj4, Kcnu1, Kctd11, Kctd2, Kctd21, Kctd8, Kdelr1, Kdf1, Kdm3b, Kera, KIAA1958, Kidins220, Kif18a, Kif20b, Kif2b, Kif3c, Kifap3, Kifc1, Kin, Sco1, Kl, Klf1, Klf4, Klhl13, Klhl26,
Klhl28, Klhl40, Klk1, Klk10, Klk12, Klk15, Klk6, Klrb1, Klrc1, Kmt5a, Kmt5b, Kncn, Kng1, Krt16, Krt17, Krt25, Krt27, Krt33a, Krt5, KRT6C, Krt80, Krt82, KRTAP10-11, KRTAP13-3, Krtap26-1,
Krtap3-3, Krtap4-1, KRTAP4-12, KRTAP4-3, KRTAP4-5, KRTAP5-11, Krtap5-2, Ky, L1td1, L3mbtl2, Lama4, Lamb3, Lamc3, Lamtor5, Lce1m, Lck, Lcn6, Lct, Lctl, Ldhb, Ldhc, Ldhd, Ldlrad4, Leprot, Lgals1,
Lgals4, Lgalsl, Lgsn, Lhfpl3, Lhfpl6, Lhx3, Lif, LILRB5, Limk1, Lin52, Lipc, Lipf, Lipn, Llgl1, Lmbr1, Lmbrd1, Lmf1, Lmnb2, Lmo3, Lmtk3, Lnx1, LOC107987479, LOC112694756, Loxhd1, Loxl2,
LPA, Lpin2, Lrat, Lrfn3, Lrguk, Lrif1, Lrp12, Lrp6, Lrrc18, Lrrc2, Lrrc27, Lrrc32, Lrrc34, Lrrc38, Lrrc3c, Lrrc4, Lrrc55, Lrrc69, Lrrc74b, Lrtm1, Lrtm3, Lsamp, Lsp1, Lsr, Ltbp3,
Ltf, Ltv1, Lum, Luzp1, Ly6g6f, LY6S, LY75-CD302, Lyl1, Lynx1, Lyst, Lyz1, Lzic, Mad2l1bp, Madcam1, Mafk, Magea10, Mageb2, Mageb6-ps, Magohb, Mall, Mansc4, Map2k5, Map3k14, Map3k2, Map3k21,
Map4k2, Map7d1, Mapk1ip1l, Mapk8ip1, Mapre2, Marcks, Mark4, Marveld1, Matn4, Mbd4, Mbd6, Mboat2, Mbtps1, Mchr1, Mcoln2, Mcoln3, Mcrip2, Mdfic, Mdn1, Mea1, Med12, Med22, Medag, Megf11, Meikin,
Metap1, Mettl15, Mettl6, Mex3d, Mfge8, Mgam, Midn, Mief2, Mier2, Mims2, Miox, Mkln1, Mlh3, Mlst8, Mlxipl, Mlycd, Mmachc, Mmd, Mmp13, Mmp19, Mmp28, Mocs1, Mogat2, Mogs, Mospd3,
Moxd1, Mpeg1, Mpg, Mpl, Mplkip, Mpnd, Mpp3, Mpp7, Mrap, Mrgprd, Mrgprx1, Mrm2, Mroh2a, Mrpl12, Mrpl30, Mrpl34, Mrps18b, Mrps25, Mrps26, Mrps35, Ms4a10, MS4A6A, Msantd2, Msantd4, Msantd5,
Msgn1, Msh3, Msh4, Msn, Mta1, Mtarc1, Mtarc2, Mterf1a, Mterf2, Mtfr1, Mthfd2, Mtnap1, Mtres1, Musk, Mvp, Mx1, Myadml2, Mybpc3, Mybphl, Mycn, Mydgf, Myh6, Myl2, Mylpf, Myo10,
Myo15b, Myo1f, Myo7a, Myocd, Myod1, Myom3, Myrf, Naa10, Naa15, Naa30, Naa40, Naa50, Naalad2, Nagk, Nanos3, Napsa, Nat8, Nat9, Nbeal1, Ncapg, Nck2, Nckap1l, Ncr1, Ndel1, Ndrg3,
Ndst3, Ndufa10, Ndufa2, Ndufa5, Ndufa9, Ndufab1, Ndufaf1, Ndufaf3, Ndufaf8, Ndufb1, Ndufb10, Ndufb11, Ndufb8, Ndufv3, Necab3, Neil2, Nek10, Nek2, Nelfe, Nell1, Neurog1, Ngf, Ngrn, Nhej1, Nhlrc4,
Nhp2, Nifk, Ninj1, Ninj2, Nipal4, Nipsnap3a, Nisch, Nln, Nlrc4, Nlrc5, Nlrp10, Nlrp1a, Nlrp2, Nlrp4e, Nlrp6, Nlrp9b, Nmnat1, Nmral1, Nmrk2, Nol6, Nol8, Nom1, Nox4, Noxo1, Npas2,
Npc1l1, Npdc1, Nphp4, Nppa, Nppb, Nppc, Npr2, Nprl3, Nr0b1, Nr1d2, Nr1i3, Nras, Nrsn2, Nsd1, Nsg1, Nsun6, Nudcd2, Nudt11, Nudt12, Nudt15, Nudt16, Nudt18, Nudt2, Nudt4, Nup42,
Nupr1, Nusap1, Nvl, Nxf1, Nxf3, Oas1b, Obp2b, Ocel1, Odad2, Odam, Ogdhl, Oip5, Oit3, Olig1, Oma1, Omd, OPN1MW3, Opn4, Opn5, Oprm1, Or10a2, Or10a3, Or10ad1, OR10AG1, OR10H2,
OR10K1, Or10q1, Or10x1, OR11A1, Or11h7, OR13H1, OR14A2, OR14C36, OR1A2, Or1b1, Or1j1, Or1j4, Or1n1, OR2A1, Or2a14, Or2ag2, OR2AJ1, OR2AK2, OR2AP1, Or2at4, Or2c1, Or2d2, Or2h1, OR2T5, Or2w3,
Or2y1, Or3a1, OR4A16, Or4a47, Or4b1, Or4c11, Or4c12, Or4c15, Or4c3, OR4C45, OR4C46, OR4C6, Or4d10, Or4e1, Or4e2, Or4f17, Or4k15, OR4X1, OR4X2, Or51b6, Or51q1, OR51T1, OR51V1, Or52a5, Or52b4,
Or52e5, Or52n1, Or52n2, Or52r1, Or56a3, Or56b2, OR56B4, OR5A2, OR5AC2, Or5al1, Or5an1, Or5as1, Or5b3, OR5BS1, Or5d14, Or5d18, Or5d3, OR5H15, Or5i1, Or5k3, OR5K4, Or5m11, Or5m3, Or5m9, OR5P2,
OR5T2, OR5T3, Or5v1, Or6a2, Or6b3, Or6c1, Or6c2, Or6c3, Or6c76, Or6y1, OR7A17, OR7E24, OR7G1, OR7G2, Or8d1, OR8G5, OR8H3, Or8k3, OR8K5, Or9i1, Or9k2, Or9q1, Orm2, Osbpl1a, Osbpl8,
Osgin1, Ostc, Otop3, Otos, Otud5, Otud6a, Otud7a, Ovgp1, Oxct1, Oxnad1, Oxsm, P2rx5, P2rx7, P2ry4, Pabir2, Pabpn1l, Pacsin1, Padi1, Padi3, Padi6, Paip2, Palm, Palm3, Pam16, Pank2,
Paqr7, Parn, Parp10, Parp16, Pax4, Pax6, Pbxip1, Pcbd1, Pcca, Pcdha2, Pcdha3, Pcdha4, Pcdha9, Pcdhb16, Pcdhb4, Pcdhb5, Pced1a, Pck1, Pcmtd2, Pcna, Pcnx4, Pcsk1, Pcsk4, Pcsk7, Pcyt2,
Pdcd1, Pde11a, Pde4a, Pde4c, Pde6g, Pdgfra, Pdha2, Pdia3, Pdpk1, Pdss1, Pdxk, Pemt, Percc1, Perp, Pes1, Pex11g, Pex39, Pex6, Pfdn4, Pfkfb1, Pfkfb4, Pgap1, Phactr1, Phactr3, Phf11,
Phf6, Phlda1, Phospho2, Pi4k2a, Pianp, Pick1, Pigq, Pik3r6, Pikfyve, Pim3, Pinlyp, Pip4k2c, Pip5kl1, Pir, Pithd1, Pkm, Pkmyt1, Pkn1, Pkn2, Pknox1, Pla2g2f, Pla2g4c, Pla2g4e, Pla2g5, Plat,
Plb1, Plcb2, Plcb3, Plcg1, Pld3, Pld6, Plec, Plekhb1, Plekhb2, Plekhf1, Plekhh2, Plekhs1, Plg, Plin4, Plin5, Plp1, Plp2, Plppr3, Plscr1, Plscr3, Plxdc1, Plxnd1, Pm20d1, Pmepa1, Pmpcb,
Pnkd, Pnma8b, Pnma8c, Pnpla2, Pnpla8, Poc1a, Polg2, Polr1a, Polr1d, Polr1h, Polr2h, Polrmt, Pomgnt1, Postn, Potefam1, Pou3f4, Pou5f1, Pou5f2, Ppil6, Ppm1h, Ppp1r10, Ppp1r14d, Ppp1r1c, Ppp1r21, Ppp1r27,
PPP1R2B, PPP1R2C, Ppp1r3a, Ppp1r3b, Ppp1r42, Ppp1r9b, Ppp2ca, Ppp2r2d, Ppp2r3c, Ppp2r5b, Ppp4r3c1, Ppp6c, Ppp6r3, Ppy, Praf2, PRAMEF7, Prdm14, Prdx3, Prdx4, Prdx5, Prelid2, Prickle1, Prkar2a, Prkca, Prl,
Prmt1, Prnp, Proc, Prok1, Prox2, Prpf18, Prpf39, Prps1l1, Prr19, PRR23B, Prr32, Prr33, Prr35, Prrc1, Prrx1, Prrx2, Prss2, Prss38, Prss41, Prxl2c, Psen1, Psmb11, Psmb4, Psmc3ip, Psmd9,
Psme3, Psmg4, Psors1c2, Ptbp2, Ptcd3, Ptdss2, Ptges2, Pgf, Ptpmt1, Ptpn6, Ptpra, Pttg1, Pum1, Pwp1, PWWP4, Pxdn, Pxmp2, Pxmp4, Pym1, Qrfpr, Qsox1, Rab11fip1, Rab25, Rab27a, Rab34,
Rab40b, Rab42, Rab44, Rab7, Rab9, Rabep2, Rabl6, Rac2, Raet1e, Rag2, Ramac, Rangrf, Rasgef1c, Rassf10, Rassf2, Rassf6, Rassf9, Rbbp8, Rbm18, RBMY1D, Rbpjl, Rcan1, Rcan2, Rcsd1, Rcvrn,
Rdh13, Rdh16, Rdm1, Rec8, Recql5, REG1A, REG1B, Rell2, Rep15, Reps2, Retn, Retnlb, Rexo2, Rfc2, Rfc5, Rfxank, Rgl3, Rgs17, Rhbg, Rhoc, Rhod, Rhof, Ribc1, Riiad1, Rimbp2,
RIMBP3C, Rimoc1, Ripk2, Ripply2, Rlim, Rmc1, Rnase1, Rnase10, Rnase12, Rnaseh1, Rnd1, Rnf13, Rnf148, Rnf150, Rnf167, Rnf17, Rnf183, Rnf19a, Rnf207, Rnf212, Rnf225, Rnf227, Rnf26, Rnf32, Rnf7,
Robo2, Rock2, Romo1, Rp1l1, Rpl29, Rpl32, Rpl35, Rpl35a, Rpl5, Rplp1, Rplp2, Rprd2, Rps14, Rps7, Rptn, Rrad, Rrn3, Rrp36, Rsph4a, Rspo4, Rtkn2, Rtl8c, Rtp3, Rusf1, Ruvbl2,
Rwdd4a, Rxfp4, Rxra, S100a1, S100a13, S100a9, S100b, S1pr3, Saa4, Sack1e, Samd11, Samd4b, Sap30bp, Saraf, Sass6, Saxo1, Saxo2, Saxo5, Sbk2, Sbsn, Scaf1, Scamp5, Scap, Scarb1, Scarf2,
Scd1, Scfd1, Scg2, Scgb3a2, Scn4a, Sco2, Scube2, Sdc3, Sdcbp2, Sdf2, Sdhaf1, Sdhb, Sdr39u1, Sec14l2, Sec14l3, Sec14l4, Sec14l5, Sec23a, Sec24c, Sec31b, Selenoi, Sema3b, Sema4b, Sema4f, Sema4g,
Sema6a, Senp1, Senp2, Sephs2, Septin12, Septin2, Septin3, SERHL2, SERPINA1, Serpina1f, SERPINA3, Serpina7, Serpina9, SERPINB1, SERPINB3, Serpinb6a, Serpinb9, Serpinc1, Serpind1, Serping1, Serpinh1, Sesn1, Sft2d1, Sgk3, Sgms2,
SGO2, Sgpp2, Sgtb, Sh2b2, Sh2d1b1, Sh2d2a, Sh2d7, Sh3bp1, Sh3gl3, Shbg, Shf, Shisal2a, Shld3, Shoc1, Shoc2, Shroom1, SIGLEC16, Siglecl1, Sipa1, Siral2, Sirpb1a, Skic2, Skp1, Slbp, Slc11a1,
Slc11a2, Slc12a5, Slc12a6, Slc13a3, Slc15a2, Slc16a10, Slc16a8, Slc17a2, Slc17a3, Slc17a9, Slc19a3, Slc1a1, Slc20a2, Slc22a14, Slc22a2, Slc22a6, SLC22A9, Slc23a1, Slc24a4, Slc25a10, Slc25a13, Slc25a2, Slc25a23, Slc25a29, Slc25a34,
Slc25a45, Slc25a47, Slc26a3, Slc26a5, Slc27a1, Slc28a2, Slc2a2, Slc2a7, Slc35a4, Slc35b2, Slc35f2, Slc36a3, Slc37a1, Slc37a4, Slc38a1, Slc38a12, Slc38a6, Slc39a13, Slc39a2, Slc39a5, Slc40a1, Slc41a3, Slc43a2, Slc45a3, Slc47a1,
Slc48a1, Slc4a3, Slc4a4, Slc5a12, SLC5A4, SLC60A2, Slc66a3, Slc67a2, Slc6a1, Slc6a11, Slc6a12, Slc6a19, Slc6a20b, Slc6a8, Slc7a3, Slc7a6, Slc9a7, SLCO1A2, SLCO1B1, Slco2a1, Slf2, SLFN12L, Slit3, Slitrk2, Slpi,
Slurp1, SLX1A, Smc1a, Smco2, Smg1, Smim12, Smim19, Smim20, Smim22, Smim30, Smim35, Smim39, Smim9, Smndc1, Smpdl3a, Snai1, Snap23, Sncg, Snd1, Sned1, Snrpa, Snrpa1, Snrpd2, Snrpn, Sntn,
Snw1, Snx17, Snx2, Snx27, Snx4, Soat2, Sod3, Sofu1, Sorbs3, Sord, Sos1, Sowahd, Sox30, Sox6, Sox8, Sp7, Sp8, Spa17, Spaar, Spaca3, Spag6, Spag8, Spam1, Spast, Spata13,
Spata17, SPATA31F1, Spata31g1, Spata45, Spata9, Spatc1, Spcs3, Spdef, Spef2, Spem3, Spg21, Sphk2, Spi1, Spib, SPIN2B, Spink4, Spint1, Spint4, Spmap1, Spmip10, Spmip2, Spmip4, Spns1, Spocd1, Spock2,
Spock3, Spon2, Spop, Sppl2a, Spry4, Spryd4, Spsb2, Sptlc3, Srek1ip1, Srp19, Srp54a, Srp9, Srrm3, Srrt, Ssc4d, Ssr2, Sstr5, SSX4B, ST20-MTHFS, St6galnac2, St6galnac5, St7l, St8sia3, Stap2, Stard4,
Stard6, Stat5a, Stc1, Steep1, Stimate, Sting1, Stip1, Stk24, Stk32c, Stk35, Stk4, Stkld1, Stmn2, Stmn3, Stmnd1, Stoml3, Ston2, Stpg3, Stra8, Sts, Stum, Stx18, Stx6, Stxbp1, Suco,
SULT1A4, Sult1e1, Sult2a1, Sult4a1, Sumf2, Supt16, SUPT20HL2, Supt6, Syce2, Sycn, Sycp3, Syngap1, Syngr3, Sys1, Syt15, Syt8, Sytl4, Tac1, Tacr1, Tada3, Taf6, Taf9, Tagap, Tank, Tapbp,
Tars2, Tas1r2, TAS2R1, TAS2R10, TAS2R13, TAS2R14, TAS2R16, Tbc1d13, Tbc1d15, Tbc1d17, Tbc1d19, Tbc1d21, Tbc1d2b, Tbc1d30, Tbl1x, Tbl2, Tbx4, Tcaf2, Tcaim, Tceal1, Tceal6, Tceal7, Tceal8, Tcf7l2, TCL1B,
Tcn2, TCP10L, Tdrd1, Tdrd9, Tecr, Teddm1a, Tekt4, Telo2, Ten1, Tent5d, Tepsin, Tesmin, Tet3, Tex13b, Tex13d, Tex15, Tex38, Tex47, Tex51, Tex9, Tfcp2l1, Tfdp2, Tff1, Tff3, Tfpi2,
Tgfbr1, TGIF2LY, Tgm1, Th, Thoc6, Thoc7, Thsd4, Thsd7a, Tigd3, Timm10b, Timm44, Timm50, Timp3, Timp4, Tinagl1, Tirap, Tktl2, Tlcd4, Tlcd5, Tldc2, Tle2, Tle5, Tlr3, Tlr4, Tlr5,
Tm2d1, Tm2d3, Tm4sf20, Tmbim1, Tmc3, Tmem115, Tmem131, Tmem135, Tmem147, Tmem164, Tmem178b, Tmem198, Tmem208, Tmem225, Tmem252, Tmem259, Tmem270, Tmem39a, Tmem40, Tmem53, Tmem72, Tmem74b, Tmem82, Tmem86a, Tmem92,
Tmprss9, Tmt1a, Tnfaip8l2, TNFRSF10D, Tnfrsf12a, Tnfrsf1a, Tnfrsf4, Tnfsf11, Tnip1, Tnnc1, Tnp2, Tnxb, Togaram1, Tom1, Tomm40, Tomm70a, Top1mt, Topaz1, TP53TG5, Tpcn2, Tpd52l2, Tpgs1, Tpm2, Tpm3, Tppp2,
Tpra1, Tpsb2, Tpst1, Tpx2, Traf4, Trafd1, Trak2, Trappc10, Trappc12, Trappc13, Trappc8, Trh, Trim16, Trim21, Trim23, Trim28, Trim31, Trim40, Trim43b, Trim47, Trim5, Trim54, Trim56, TRIM6-TRIM34, Trim66,
Trim68, Trim72, Trmt5, Trmu, Troap, Trp53inp2, Trpc5os, Tsc22d4, Tsen2, Tshr, Tshz1, Tspan32, Tspan4, Tspo2, Tspyl1, Tsr1, Tssc4, Ttc13, Ttc36, Ttc39a, Ttf2, Ttll2, Ttll8, Ttll9, Ttpa,
Ttpal, Ttr, Tubb4b, Tubb6, Tubg2, Tubgcp6, Tufm, Tuft1, Txlng, Txn2, Txnl1, Tyms, Tyrp1, Tyw5, U2surp, Uba2, Ubac2, Ubash3b, Ube2c, Ube2q1, Ube2z, Ubl5, Ubqln3, Ubqlnl, Ubxn8,
Uchl3, Ucma, Ucp3, Ufm1, UGT1A3, Ugt1a6a, Ugt1a7c, Ugt2a1, Ugt3a2, Uhrf1, Ulk4, Unc13d, Unc50, Unc93a, Ung, Upf3a, Upk3b, Uqcc2, Uqcc5, Uqcc6, Uqcr10, Urod, Usf3, Ush1g, Usp24,
Usp25, Usp35, Usp38, Usp44, Usp47, Usp7, Vcam1, Vcp, Vezt, Vil1, Vipas39, Vkorc1, Vmac, VN1R4, VN1R5, Vpreb1a, Vps16, Vps25, Vps35l, Vps37b, Vps50, Blm, Vps51, Vps72, Vrk1, Vsig10l,
Vstm4, Vta1, Vwa2, Vwa3b, Wars2, Was, Wdr54, Wdr64, Wdr83, Wdr83os, Wdr90, Wdsub1, Wee2, Wfdc1, WFDC10A, Wfdc11, Wfdc5, Wfdc9, Wnt10a, Wnt16, Wrn, Wwp2, Xiap, Xkr8, Xkrx,
Xpnpep1, Xrcc1, Xrcc3, Xrcc4, Xtbd1, Xylt2, Ybx2, Yes1, Ypel1, Ypel4, Ywhab, Zbbx, Zbtb22, Zbtb3, Zbtb32, Zbtb43, Zbtb8b, Zc3h10, ZC3H11C, Zcchc13, Zdhhc18, Zdhhc9, Zfat, Zfhx2, Zfp2,
Zfp260, Zfp280c, Zfp354b, Zfp367, Zfp382, Zfp512, Zfp532, Zfp579, Zfp62, Zfp641, Zfp654, Zfp667, Zfp689, Zfp69, Zfp697, Zfp711, Zfp92, Zfpm1, Zfr, Zfr2, Zkscan17, Zmat5, Zmiz2, Zmym5, Zmynd15,
ZNF169, ZNF233, ZNF274, ZNF34, ZNF345, ZNF395, ZNF420, ZNF429, ZNF438, ZNF561, ZNF721, ZNF724, ZNF747, ZNF780A, ZNF791, ZNF845, ZNF878, Znfx1, Zp3, Zscan18, Zscan20, Zyg11b
